microRNA set: regulation of programmed cell death (GO:0043067)
Species: Homo sapiens
Database: miEAA, GO Annotations indirect mature

microRNAs (60):
hsa-miR-466 hsa-miR-557 hsa-miR-221-3p hsa-let-7a-5p hsa-miR-5692a hsa-miR-5590-3p hsa-miR-145-3p hsa-miR-153-5p hsa-miR-190a-3p hsa-miR-186-5p hsa-miR-5696 hsa-miR-3133 hsa-miR-6833-3p hsa-miR-3941 hsa-miR-4672 hsa-miR-1277-5p hsa-miR-30b-5p hsa-miR-2681-5p hsa-miR-362-3p hsa-miR-4724-3p hsa-miR-1250-3p hsa-miR-5047 hsa-miR-6877-3p hsa-miR-1301-3p hsa-miR-579-3p
hsa-miR-142-5p hsa-miR-6516-5p hsa-miR-450b-5p hsa-miR-5689 hsa-miR-507 hsa-miR-4778-3p hsa-miR-5011-5p hsa-miR-30d-5p hsa-miR-7156-3p hsa-miR-7109-3p hsa-miR-329-3p hsa-miR-137-3p hsa-miR-410-3p hsa-miR-3163 hsa-miR-8485 hsa-miR-4643 hsa-let-7b-5p hsa-miR-4660 hsa-miR-6782-3p hsa-miR-3680-3p hsa-miR-148b-3p hsa-miR-335-3p hsa-miR-664b-3p hsa-miR-6507-5p hsa-miR-877-3p
hsa-miR-4768-5p hsa-miR-2682-3p hsa-miR-6819-3p hsa-miR-6781-3p hsa-miR-34a-5p hsa-miR-603 hsa-miR-130b-5p hsa-miR-340-5p hsa-miR-580-3p hsa-miR-30a-5p
